Compound: Kinome_309
Species: Homo sapiens
Database: DSigDB
Evidence: kinase inhibitor profiling, Roche panel

Targets (2):
- CDC7 (cell division cycle 7): Ki 2.51189 nM
- CLK4 (CDC like kinase 4): Ki 10.0 nM
